Organism: Homo sapiens
Source: Harmonizome dataset NURSA Protein Complexes
Set type: protein complex
Association: protein-protein complex associations by identification of protein in complex recovered using IP-MS
Measurement: protein complex by immuno-precipitation followed by mass spectrometry

Genes (140):
- CLINT1 (clathrin interactor 1)
- SNRPA1 (small nuclear ribonucleoprotein polypeptide A')
- TUBB4B (tubulin beta 4B class IVb)
- LDHA (lactate dehydrogenase A)
- HNRNPU (heterogeneous nuclear ribonucleoprotein U)
- BICD2 (BICD cargo adaptor 2)
- RPS8 (ribosomal protein S8)
- EIF4G1 (eukaryotic translation initiation factor 4 gamma 1)
- CAPZA1 (capping actin protein of muscle Z-line subunit alpha 1)
- ARHGEF2 (Rho/Rac guanine nucleotide exchange factor 2)
- HSPA1A (heat shock protein family A (Hsp70) member 1A)
- MATR3 (matrin 3)
- SH3KBP1 (SH3 domain containing kinase binding protein 1)
- NUP153 (nucleoporin 153)
- WASHC1 (WASH complex subunit 1)
- TRMT1L (tRNA methyltransferase 1L)
- VIM (vimentin)
- TOP2B (DNA topoisomerase II beta)
- TUBB2A (tubulin beta 2A class IIa)
- TUBA1C (tubulin alpha 1c)
- KIF11 (kinesin family member 11)
- DOCK7 (dedicator of cytokinesis 7)
- GCN1 (GCN1 activator of EIF2AK4)
- FASN (fatty acid synthase)
- PCBP2 (poly(rC) binding protein 2)
- IPO5 (importin 5)
- CCT2 (chaperonin containing TCP1 subunit 2)
- DIDO1 (death inducer-obliterator 1)
- FIP1L1 (factor interacting with PAPOLA and CPSF1)
- KHSRP (KH-type splicing regulatory protein)
- TRIP13 (thyroid hormone receptor interactor 13)
- CLASP2 (cytoplasmic linker associated protein 2)
- RPL8 (ribosomal protein L8)
- CHD1 (chromodomain helicase DNA binding protein 1)
- MKI67 (marker of proliferation Ki-67)
- DHX9 (DExH-box helicase 9)
- MAU2 (MAU2 sister chromatid cohesion factor)
- NIPBL (NIPBL cohesin loading factor)
- CCT8 (chaperonin containing TCP1 subunit 8)
- CPSF2 (cleavage and polyadenylation specific factor 2)
- CPSF4 (cleavage and polyadenylation specific factor 4)
- PRR12 (proline rich 12)
- TUBB (tubulin beta class I)
- CPSF1 (cleavage and polyadenylation specific factor 1)
- PHGDH (phosphoglycerate dehydrogenase)
- CSTF2 (cleavage stimulation factor subunit 2)
- RUVBL1 (RuvB like AAA ATPase 1)
- WDR33 (WD repeat domain 33)
- ENO1 (enolase 1)
- DDX21 (DExD-box helicase 21)
- FLNA (filamin A)
- SYMPK (symplekin scaffold protein)
- GCC2 (GRIP and coiled-coil domain containing 2)
- RPS3 (ribosomal protein S3)
- FIGNL1 (fidgetin like 1)
- ALDOA (aldolase, fructose-bisphosphate A)
- HSPA6 (heat shock protein family A (Hsp70) member 6)
- POLDIP3 (DNA polymerase delta interacting protein 3)
- EIF4A1 (eukaryotic translation initiation factor 4A1)
- CKAP5 (cytoskeleton associated protein 5)
- TUBA1B (tubulin alpha 1b)
- C4B (complement C4B (Chido/Rodgers blood group))
- MTREX (Mtr4 exosome RNA helicase)
- TCOF1 (treacle ribosome biogenesis factor 1)
- NUMA1 (nuclear mitotic apparatus protein 1)
- PCBP1 (poly(rC) binding protein 1)
- GAPDH (glyceraldehyde-3-phosphate dehydrogenase)
- LMNA (lamin A/C)
- KPNA2 (karyopherin subunit alpha 2)
- EEF1A1 (eukaryotic translation elongation factor 1 alpha 1)
- HSPA5 (heat shock protein family A (Hsp70) member 5)
- POLR2E (RNA polymerase II, I and III subunit E)
- TOX4 (TOX high mobility group box family member 4)
- DSP (desmoplakin)
- FBXO45 (F-box protein 45)
- RARS1 (arginyl-tRNA synthetase 1)
- HSP90AA1 (heat shock protein 90 alpha family class A member 1)
- RPL7A (ribosomal protein L7a)
- ARHGAP5 (Rho GTPase activating protein 5)
- PRPF19 (pre-mRNA processing factor 19)
- SMC3 (structural maintenance of chromosomes 3)
- FIRRM (FIGNL1 interacting regulator of recombination and mitosis)
- NPM1 (nucleophosmin 1)
- WASHC2A (WASH complex subunit 2A)
- CCT7 (chaperonin containing TCP1 subunit 7)
- RBMX (RNA binding motif protein X-linked)
- HSPB1 (heat shock protein family B (small) member 1)
- EXOSC10 (exosome component 10)
- TUBA4A (tubulin alpha 4a)
- KLHL7 (kelch like family member 7)
- HSPA1B (heat shock protein family A (Hsp70) member 1B)
- RPS4Y1 (ribosomal protein S4 Y-linked 1)
- MTCL1 (microtubule crosslinking factor 1)
- SEPTIN9 (septin 9)
- CAPZA2 (capping actin protein of muscle Z-line subunit alpha 2)
- RAVER1 (ribonucleoprotein, PTB binding 1)
- TUBA3E (tubulin alpha 3e)
- HSP90AB1 (heat shock protein 90 alpha family class B member 1)
- WTAP (WT1 associated protein)
- TLE3 (TLE family member 3, transcriptional corepressor)
- TUBB6 (tubulin beta 6 class V)
- KPNA6 (karyopherin subunit alpha 6)
- DDX3Y (DEAD-box helicase 3 Y-linked)
- ACTB (actin beta)
- WASHC5 (WASH complex subunit 5)
- EEF1A2 (eukaryotic translation elongation factor 1 alpha 2)
- EEF1G (eukaryotic translation elongation factor 1 gamma)
- YWHAG (tyrosine 3-monooxygenase/tryptophan 5-monooxygenase activation protein gamma)
- TLN1 (talin 1)
- B3GLCT (beta 3-glucosyltransferase)
- G3BP2 (G3BP stress granule assembly factor 2)
- ACTG1 (actin gamma 1)
- CAPRIN1 (cell cycle associated protein 1)
- UBQLN4 (ubiquilin 4)
- MAD1L1 (mitotic arrest deficient 1 like 1)
- PPP1R10 (protein phosphatase 1 regulatory subunit 10)
- DDX17 (DEAD-box helicase 17)
- PPP1CB (protein phosphatase 1 catalytic subunit beta)
- WDR82 (WD repeat domain 82)
- TRIM33 (tripartite motif containing 33)
- RPL21 (ribosomal protein L21)
- PLAA (phospholipase A2 activating protein)
- HSPA8 (heat shock protein family A (Hsp70) member 8)
- CAPZB (capping actin protein of muscle Z-line subunit beta)
- CD2AP (CD2 associated protein)
- WRNIP1 (WRN helicase interacting protein 1)
- G3BP1 (G3BP stress granule assembly factor 1)
- CCT4 (chaperonin containing TCP1 subunit 4)
- NAT10 (N-acetyltransferase 10)
- DIAPH3 (diaphanous related formin 3)
- CPSF3 (cleavage and polyadenylation specific factor 3)
- NDRG1 (N-myc downstream regulated 1)
- NUCLEOLIN (nucleolin multifunctional protein)
- CSTF2T (cleavage stimulation factor subunit 2 tau variant)
- RPS4X (ribosomal protein S4 X-linked)
- CCT3 (chaperonin containing TCP1 subunit 3)
- FGA (fibrinogen alpha chain)
- SMC1A (structural maintenance of chromosomes 1A)
- TOP2A (DNA topoisomerase II alpha)
- TUBB3 (tubulin beta 3 class III)

Set: BL2230 (FIGNL1)
